# ZNF124 (zinc finger protein 124)

Organism: Homo sapiens
Source: ChEA3, Enrichr query co-occurrence library
Content: the 300 genes that most often appear with the factor in gene lists submitted for enrichment analysis

Co-occurring genes (299):
EGR1, NCOA3, AURKB, BHLHE40, LRIG1, ZNF91, CENPF, HOOK2, ASPM, SATB1, PDPK1, LCOR, RGS2, POLR1B, POLR1G, GNPDA1, HELLS, THBS1, ID2, AKT3, TRAF3, SOX4, CELSR1, MRPL36, KLHL24,
LMNB1, CXCR4, BMPR2, HNRNPU, COLEC11, PRKCSH, NRIP1, FOS, ZNF669, CTDSP2, ELK4, CHEK2, SLC38A1, EZH2, HOOK3, PHIP, CXCL10, DPYSL2, RRM2, TCF7L2, DTL, KIF11, TOP2A, DDR2, CDK1,
CXADR, TMPO, SGK1, RHOBTB3, VCAN, ZKSCAN1, HHAT, EPRS1, MARCKSL1, PKN1, ANKRD12, NREP, ITM2C, EFNA2, DDIT4, BPTF, SRCAP, CHML, ID3, PXDN, TNFRSF21, FN1, ATAD2, F2R, FANCA,
LBR, SOX11, GADD45B, ADM, CPA4, PTBP2, PIK3R1, ZNF670, HECA, HOOK1, CLU, CHD6, MYBL2, PBX1, SKIL, PRRC2C, CENPE, ZNF292, MKI67, PCDHB16, PMAIP1, HMGCS1, FZD9, NR4A2, NDRG1,
SERPINB8, ARHGAP11A, PRKACB, DNA2, DLGAP5, XPO1, CDK6, ENC1, KIF14, TXNIP, PSD3, POPDC1, WSB1, MEF2C, FEM1C, ZNF107, GINS1, SLC7A5, ANXA1, CXCL8, NUSAP1, MEST, BIRC5, AHCTF1, NFIB,
TIA1, FGFR1, ZMYM2, SLC39A10, JUN, NETO2, DUSP6, MYC, NEK7, INSIG1, BCAT1, BCL11A, SLC25A21, NBEA, BIRC3, POLE2, CCNB1, BRWD1, CD44, BARD1, ATP2B1, PCLAF, ATF3, MGAM, NFIA,
CHD7, MELTF, CKS2, QSER1, B3GNT2, RAB31, ZNF148, PTGS2, DLEC1, AKAP12, DEPDC1B, MGAT4A, PDE4B, MYB, SLC22A5, CDKN1A, NEK2, SERPINE2, TPX2, LRP8, UGCG, NCAPG, CTSC, SMIM29, ADD3,
SULF1, GLUL, FLVCR1, ZEB2, STMN1, MARCKS, SEMA3C, MTF2, MCM6, GLS2, ASH1L, VSIG2, ZNF711, KIF20B, KLF4, PIK3R3, TNFAIP3, OSER1, ABCB1, ZNF678, NUCKS1, PGAP1, EXO1, PDE7A, SLC7A11,
ATAD5, KAT6B, ASAP1, CCN2, FNDC3B, NFAT5, CDC25A, DPYSL3, SLC26A2, H2BC5, TMT1A, PLPPR3, MELK, TCF12, WASF1, ARRDC3, AMIGO2, CYP1B1, DENND1B, CDCA7, CCNA2, CLSPN, REV3L, MAP3K1, FAM13B,
KNL1, SMC4, CCNE2, NFE2L3, MAT2A, ETS1, SORL1, SMAD3, ARID5B, TMEM97, NEDD9, PLK2, QKI, GOLIM4, XRCC2, BRCA2, TSC22D1, VEGFA, TP53INP1, ZNF195, CFLAR, MBNL1, CDC20, CADPS2, MAD2L1,
CCDC88A, TFRC, SP100, CDC42BPA, UHMK1, MCM10, ZBTB10, LPAR1, RAD51AP1, GJA1, PHLDA1, FADS1, DACH1, PSAT1, ACVR2A, ECT2, STIL, TRIM24, FGFR2, PLK1, EFNB2, TFDP2, TGFBR2, TNPO1, PDE4D,
SLC4A7, DUSP12, POLR2D, GDF15, RBL1, ID1, AURKA, CNTN1, SFPQ, PDE3B, SIPA1L2, RORA, EGR2, H2AC6, SKP2, SETBP1, ZNF608, EPHA4, PAG1, SMG1, BLM, IRS2, CCT2, PGF
